intermediate filament
Homo sapiens, Harmonizome dataset COMPARTMENTS Curated Protein Localization Evidence Scores

A cytoskeletal structure that forms a distinct elongated structure, characteristically 10 nm in diameter, that occurs in the cytoplasm of eukaryotic cells. Intermediate filaments form a fibrous system, composed of chemically heterogeneous subunits and involved in mechanically integrating the various components of the cytoplasmic space. Intermediate filaments may be divided into five chemically distinct classes: Type I, acidic keratins; Type II, basic keratins; Type III, including desmin, vimentin and others; Type IV, neurofilaments and related filaments; and Type V, lamins. (Gene Ontology, GO_0005882)

Set type: cellular component
Association: protein-cellular component associations by integrating evidence from manual literature curation
Measurement: association by literature curation

Genes (187):
KRT82, KRT7, KRT3, LMNA, KRT10, KRT4, KRT18, NEFH, NEFL, UPP2, GPER1, KRT20, MICAL1, FLG, SYNM, KRT5, KRT6C, NCKIPSD, DLGAP2, KRT76, KRT71, KRT84, NES, VIM, TLK2,
KRT16, KRT14, KRT13, KRT17, PNN, KRT8, KRT19, KRT2, PKP1, LMNB1, KRT15, DES, NARF, NEFM, TCHP, PRPH, GFAP, SLC1A4, CLIP1, BFSP2, KRT31, INA, BFSP1, KRT80, KRTAP20-2,
KRT12, KRTAP20-1, KRT24, LDLRAP1, KRT37, KRTAP13-3, KRTAP13-2, KRT25, KRTAP21-1, KRT40, KRTAP8-1, KRT27, KRT26, PKP2, KRT23, KRTAP27-1, KRT28, KRTAP25-1, KRTAP13-4, KRTAP13-1, KRTAP19-1, KRTAP19-2, KRTAP17-1, KRTAP22-1, KRTAP22-2,
IFFO1, KRTAP23-1, KRTAP6-2, KRTAP6-1, KRTAP15-1, KRT33A, KRT33B, LMNTD1, KRT36, KRT34, KRT35, KRT32, KRT39, KRTAP26-1, DST, KRT222, KRT38, KRTAP21-2, KRTAP21-3, KRT9, KRTAP19-3, KRTAP19-8, KRTAP19-5, KRTAP19-4, KRTAP19-7,
SYNC, KRTAP20-3, KRTAP19-6, KRTAP6-3, KRTAP20-4, KRT79, KRT72, KRT73, KRT85, KRT75, KRT86, KRT77, KRT74, MYO5A, KRT78, KRT83, GJA1, CASP14, KRTAP10-9, KRT81, KRTAP10-10, KRTAP10-11, KRTAP4-12, KRTAP4-11, MNS1,
KRTAP10-12, EIF6, KRTAP2-2, IFFO2, NRP1, DSP, KRT6B, KRT6A, KRTAP24-1, KRTAP2-3, KRTAP5-10, KRTAP5-11, KRT1, LMNB2, JUP, KRTAP10-8, KRTAP10-1, KRTAP10-2, KRTAP2-1, KRTAP11-1, KRTAP1-1, KRTAP1-3, KRTAP1-4, KRTAP1-5, KRTAP29-1,
KRTAP3-2, KRTAP3-3, KRTAP3-1, KRTAP10-7, KRTAP10-6, KRTAP10-3, KRTAP10-5, KRTAP10-4, KRTAP4-6, KRTAP12-1, KRTAP12-3, KRTAP12-2, KRTAP12-4, KRTAP5-4, KRTAP5-5, KRTAP5-6, KRTAP5-7, KRTAP5-1, KRTAP5-2, KRTAP5-3, KRTAP5-8, KRTAP4-7, KRTAP4-4, KRTAP9-8, KRTAP9-9,
KRTAP9-1, KRTAP9-2, KRTAP9-3, KRTAP9-4, KRTAP9-6, KRTAP9-7, KRTAP4-8, KRTAP4-1, KRTAP4-3, KRTAP4-2, KRTAP4-5, KRTAP16-1
